Organism: Rattus norvegicus
Source: Gene Ontology annotations
Aspect: biological process
Evidence codes: IBA biological aspect of ancestor; IEA electronic annotation; ISO sequence orthology; ISS sequence or structural similarity

Genes annotated directly (2):
- Bco1 (beta-carotene oxygenase 1): involved in, ISS; IBA; ISO
- Bco2 (beta-carotene oxygenase 2): involved in, IBA; IEA; ISO

GO term: carotene catabolic process
The chemical reactions and pathways resulting in the breakdown of carotenes, hydrocarbon carotenoids.
Identifier: GO:0016121
Synonyms: carotene breakdown; carotene catabolism; carotene degradation
Parent terms: is a carotene metabolic process; is a terpene catabolic process
